Gene list: hoxb9
Species: Homo sapiens
Database: Harmonizome dataset GeneRIF Biological Term Annotations
Description: homeobox B9. This gene is a member of the Abd-B homeobox family and encodes a protein with a homeobox DNA-binding domain. It is included in a cluster of homeobox B genes located on chromosome 17. The encoded nuclear protein functions as a sequence-specific transcription factor that is involved in cell proliferation and differentiation. Increased expression of this gene is associated with some cases of leukemia, prostate cancer and lung cancer. [provided by RefSeq, Jul 2008] (NCBI Entrez Gene Database, 3219)
Set type: biological term
Association: gene-biological term associations from literature-supported statements describing functions of genes
Measurement: association by literature curation

Genes (6):
BMI1 HOXB9 LEF1 MAPK7 TGFB1 UBD
